Organism: Homo sapiens
Source: CellMarker 2.0
Tissue: Lung
Condition: Non-small Cell Lung Cancer

Marker genes (1):
- ITGA11 (integrin subunit alpha 11): review (PMID 30734283)

Cell type: Cancer-associated fibroblast, Lung, Non-small Cell Lung Cancer
Papers: In search of definitions: Cancer‐associated fibroblasts and their markers. International journal of cancer 2019 (PMID 30734283)
